Organism: Rattus norvegicus
Source: Alliance of Genome Resources disease annotations
Evidence codes: IEA electronic annotation

Associated genes (1):
- Alb (albumin): marker via orthology, IEA based on ALB (Hsa)

Disease: twin-to-twin transfusion syndrome
A neonatal anemia that is characterized by an increased number of arteriovenous anastomoses deep in the placenta. These capillary connections occur in the cotyledon portion of the placenta. Unidirectional flow can occur in these arteriovenous anastomoses and result in shunting of blood towards one twin and away from the other when the arteriovenous anastomoses are unbalanced.
Identifier: DOID:13576
Synonyms: fetal blood loss from fetal hemorrhage into co-twin; fetal hemorrhage into co-twin; fetal transfusion syndrome; fetofetal transfusion; Fetofetal Transfusions; Fetofetal Transfusion Syndrome
Parent terms: is a neonatal anemia
